Organism: Homo sapiens
Source: Enrichr library DisGeNET
Set type: genes associated with a disease
Resource: https://www.disgenet.org

Genes (729):
SEPTIN5, ABCB1, ABI1, ABI2, ABL1, ABL2, ACKR3, ACP1, ADAMTS13, ADRA1A, ADRA2B, AFDN, AFF1, AHI1, AICDA, AKR1C3, AKT1, AKT2, ALK, ALL1, AMD1, ANGPT1, ANGPT2, ANLN, ANP32B,
AP2A1, APAF1, APC, APP, ARF3, ARHGAP20, ARHGAP24, ARID5B, ARNT, ASB2, ASXL1, ATF7IP, ATG3, ATM, ATR, ATXN1, AXL, BAALC, BACH2, BAX, BBC3, BCL10, BCL11A, BCL11B, BCL2,
BCL2A1, BCL2L1, BCL2L10, BCL2L11, BCL2L2, BCL3, BCL6, BCR, BCS1L, BDNF, BIN1, BIRC3, BIRC5, BMI1, BRD4, BRINP1, BRIP1, BRS3, BTG1, BTK, BTLA, BUB1, CA2, CALM1, CALM2,
CALM3, CAPN2, CARD16, CASP2, CASP8AP2, CASP9, CBFA2T3, CBFB, CBLL2, CBS, CBX5, CBX8, CCAR2, CCL3, CCNA1, CCND1, CCNE1, CCNT1, CCR7, CCR8, CD19, CD34, CD38, CD40, CD44,
CD5, CD6, CD69, CD79B, CD8A, CD8B, CD93, CD99, CDH1, CDK1, CDK2, CDK4, CDK6, CDK9, CDKN1A, CDKN1B, CDKN2A, CDKN2B, CDKN2D, CDR3, CDX2, CDX4, CEBPA, CEBPZ, CHKA,
CHMP5, CKS1B, CKS1BP7, CMA1, CNTN2, CNTNAP1, CNTRL, COMMD3-BMI1, COP1, CREB1, CREBBP, CRLF2, CRTC2, CSF1R, CSF2, CSF3, CSF3R, CSHL1, CSN3, CT45A2, CTCF, CTLA4, CTNNA1, CTNNB1, CTSG,
CX3CR1, CXCL12, CXCR2, CXCR4, CXCR5, CXCR6, CXXC5, CYLD, CYP17A1, CYP2D6, CYP3A4, DAP, DAPK1, DAZAP1, DCC, DCTN6, DDR1, DDX10, DDX6, DEK, DLC1, DLEC1, DLEU1, DLEU2, DLX5,
DNM2, DNMT1, DNMT3A, DNMT3B, DOK1, DOT1L, DRC9, DUSP6, DYRK1A, E2F1, E2F7, EBF1, EBI3, EBP, EDNRA, EGFR, EGR1, EIF2AK2, EIF4A2, EIF4E, EIF4G1, EIF5A, ELL, EP300, EPAS1,
EPC1, EPHB2, EPHX1, EPOR, ERG, ERVK-18, ERVK-20, ERVK-6, ERVW-1, ETS1, ETS2, ETV5, ETV6, ETV7, EVI5, EVPL, EZH2, F2R, FANCA, FANCB, FANCC, FANCD2, FAS, FAT3, FBXO11,
FBXO25, FBXO7, FBXW7, FCGR2A, FCRL4, FCRL5, FER, FGF2, FGFR1, FHIT, FIM3, FIP1L1, FLI1, FLII, FLT3, FLT3LG, FMN2, FMNL1, FMR1, FOS, FOSB, FOXM1, FOXO1, FOXO3, FOXP1,
FRK, FUS, FXYD1, FZD6, G6PD, GADD45A, GATA1, GATA2, GATA3, GBA1, GCSAM, GDE1, GFI1, GLIS2, GNL3, GPR34, GPR42, GPR84, GRB10, GSK3B, GSN, GSTM1, GSTP1, GSTT1, H2AX,
HACE1, HAX1, HBZ, HDAC1, HDAC2, HES1, HEXIM1, HHEX, HIF1A, HIPK2, HLA-A, HLA-C, HLA-E, HLF, HLX, HMGA1, HNF1A, HNRNPA1, HNRNPA1P10, HNRNPK, HOXA10, HOXA11, HOXA13, HOXA5, HOXA7,
HOXA9, HOXA@, HOXC11, HOXC5, HOXD11, HOXD13, HOXD@, HPRT1, HSP90AA1, HSP90AB1, HSPG2, HTC2, HTN1, ID1, ID3, IDH1, IDH2, IFI27, IGF2, IGFBP2, IGH, IGHV3-69-1, IGHV3OR16-7, IGL, IKBKB,
IKZF1, IL10, IL13, IL15, IL17C, IL18R1, IL1A, IL1B, IL1RN, IL2, IL21, IL22, IL2RA, IL2RG, IL3, IL3RA, IL4, IL6, IL7, IL7R, IL9, ILK, INPP5D, IRF1, IRF4,
IRF8, ISG20, ITGAL, ITGB2, ITGB3, JAG1, JAK1, JAK2, JAK3, JUN, JUNB, JUND, KAT5, KAT6A, KAT6B, KAT8, KDM1A, KDM3B, KDM5B, KDR, KIT, KLF4, KLRC1, KMT2A, KMT2B,
KMT2C, KMT2D, KSR1, LAIR1, LBX1, LEF1, LEPR, LHX4, LIF, LINC01194, LMO1, LMO2, LOC102723407, LOC102724560, LOC105379528, LOC390714, LONP1, LPAR2, LPP, LPXN, LTB, LYL1, MAD2L1, MAL, MALT1,
MAML1, MAP2K1, MAP2K7, MAP3K1, MAPK1, MAPK3, MARK2, MBD2, MCAT, MCL1, MCM3AP, MCTS1, MDM2, MECOM, MEF2B, MEF2D, MEIS1, MEN1, MERTK, MGMT, MICA, MIR125B2, MIR126, MIR142, MIR150,
MIR155, MIR15A, MIR17HG, MIR193A, MIR193B, MIR196B, MIR202, MIR203A, MIR21, MIR222, MIR223, MIR23B, MIR28, MIR29B1, MIR29B2, MIR3151, MIR34A, MIR618, MIR638, MIRLET7B, MIXL1, MLF1, MLLT1, MLLT10, MLLT11,
MLLT3, MLLT6, MNX1, MPO, MRC1, MRE11, MRPL28, MSH2, MSI2, MTA1, MTA3, MTBP, MTCP1, MTHFR, MTOR, MTSS1, MTTP, MUL1, MXI1, MYB, MYC, MYH11, MYOD1, NAT1, NAT2,
NCKIPSD, NCOA2, NCOA3, NCOR1, NCOR2, NELFE, NEUROD1, NFATC1, NFE2L3, NFKB1, NFKB2, NFKBIE, NKX2-5, NOS1, NOS2, NOTCH1, NOTCH3, NPM1, NQO1, NR1I2, NR4A1, NR4A3, NRAS, NUCLEOLIN, NUDC,
NUP214, NUP98, NXT1, OGG1, OLIG2, OPN1LW, OPN1SW, P2RY8, PAFAH1B1, PAG1, PAK1, PAX3, PAX5, PBX1, PBX3, PCBP4, PCDH10, PCLAF, PCSK7, PDC, PDCD2, PDGFRA, PDGFRB, PDLIM7, PICALM,
PIK3CA, PIK3CB, PIK3CD, PIK3CG, PIM1, PIM2, PIMREG, PIN1, PKLR, PKNOX1, PLA1A, PLA2G7, PLA2R1, PLAAT4, PLK1, PMEL, PML, PMS2, PNO1, POLE3, POLM, PPP1R13L, PRAM1, PRC1, PRDM1,
PRDM11, PRDM16, PRDM9, PRDX2, PRKAA1, PRKAA2, PRKAB1, PRKCA, PRKCD, PRKN, PRMT1, PRMT5, PRRX1, PSIP1, PSMB9, PSMD9, PTBP1, PTEN, PTK2B, PTP4A3, PTPN1, PTPN11, PTPN6, PTPRC, PTPRJ,
PTPRO, PWAR1, QRSL1, RAB1B, RAB40B, RAB6B, RABGAP1L, RAC1, RAE1, RAG2, RAP1B, RAP2B, RARA, RARG, RASGRF1, RASGRF2, RASGRP1, RASGRP4, RB1, RBL2, RBM15, RBMS3, RBPJ, RCBTB1, REL,
RELA, RERE, RET, RGCC, RHOA, RIMS2, RIPK1, RNF20, RPS14, RTEL1, RUMY2, RUNX1, RUNX1T1, RUNX2, RUNX3, SALL4, SBDS, SELE, SELENOP, SELL, SEMA6A, SET, SETD2, SETDB2, SF3B1,
SFRP1, SH2B3, SH3BP4, SH3GL1, SIRT1, SIRT4, SIX1, SKP2, SLC16A1, SLC3A2, SLC52A2, SMAD3, SMAD4, SMAD5, SMARCA2, SMARCA4, SMARCB1, SMCHD1, SMR3B, SMURF2, SNAP91, SOAT1, SON, SOS1, SOSTDC1,
SOX4, SPIB, SPP1, SRI, SRRM2, SRSF1, SSTR4, STAT3, STAT5A, STAT5B, STIL, SUB1, SUZ12, TAL1, TBC1D9, TBPL2, TCF12, TCF7, TCHP, TCL1A, TCL1B, TCL6, TELO2, TERT, TET1,
TET2, TFAP2A, TFRC, THY1, TIAM1, TICAM2, TIMP1, TLX1, TLX3, TMED7, TMED7-TICAM2, TNF, TNFAIP3, TNFRSF14, TNFRSF6B, TNFSF10, TNFSF13, TP53, TP73, TPMT, TRAF1, TRAM1, TRBV20OR9-2, TRIB1, TRIB2,
TRPS1, TSC1, TSC22D1, TUBB4B, TWIST1, TWSG1, U2AF1, UBR1, UCHL1, UROD, VAV1, VEGFA, VIS1, VPS51, WDR5, WNT16, WNT5A, WT1, WWC1, XCR1, XPO1, YJU2, YWHAE, ZBTB16, ZEB1,
ZFP36, ZFP36L1, ZMYND11, ZNRD2

Set: Leukemogenesis
